Organism: Homo sapiens
Source: IntOGen compendium of mutational cancer drivers

Drivers (72):
- AKAP9 (A-kinase anchoring protein 9): loss of function, (4% of 182 samples, TCGA_WXS_ESCA)
- APC (APC regulator of Wnt signaling pathway): loss of function, (6% of 31 samples, CBIOP_WXS_ESCA_EGC_TRAP_2020); (5% of 309 samples, ICGC_WGS_ESCA_ESAD_UK_2019); 1 more
- ARID1A (AT-rich interaction domain 1A): loss of function, (13% of 31 samples, CBIOP_WXS_ESCA_EGC_TRAP_2020); (7% of 309 samples, ICGC_WGS_ESCA_ESAD_UK_2019); 3 more
- ARID2 (AT-rich interaction domain 2): loss of function, (3% of 309 samples, ICGC_WGS_ESCA_ESAD_UK_2019); (5% of 146 samples, CBIOP_WXS_ESCA_BROAD)
- ASXL1 (ASXL transcriptional regulator 1): loss of function, (5% of 182 samples, TCGA_WXS_ESCA)
- ATM (ATM serine/threonine kinase): loss of function, (6% of 309 samples, ICGC_WGS_ESCA_ESAD_UK_2019) | activating, (5% of 182 samples, TCGA_WXS_ESCA)
- AXIN1 (axin 1): loss of function, (6% of 31 samples, CBIOP_WXS_ESCA_EGC_TRAP_2020)
- BAP1 (BRCA1 associated deubiquitinase 1): loss of function, (1% of 211 samples, ICGC_WXS_ESCA_ESCA_CN_2019)
- CANT1 (calcium activated nucleotidase 1): activating, (6% of 31 samples, CBIOP_WXS_ESCA_EGC_TRAP_2020)
- CBL (Cbl proto-oncogene): loss of function, (1% of 309 samples, ICGC_WGS_ESCA_ESAD_UK_2019)
- CDH1 (cadherin 1): loss of function, (3% of 146 samples, CBIOP_WXS_ESCA_BROAD)
- CDH11 (cadherin 11): activating, (4% of 97 samples, PCAWG_WGS_ESO_ADENOCA); (7% of 182 samples, TCGA_WXS_ESCA)
- CDKN2A (cyclin dependent kinase inhibitor 2A): loss of function, (19% of 31 samples, CBIOP_WXS_ESCA_EGC_TRAP_2020); (9% of 309 samples, ICGC_WGS_ESCA_ESAD_UK_2019); 4 more
- CDX2 (caudal type homeobox 2): loss of function, (4% of 97 samples, PCAWG_WGS_ESO_ADENOCA)
- CREBBP (CREB binding lysine acetyltransferase): activating, (12% of 17 samples, ICGC_WGS_ESCA_ESCA_CN_2019) | loss of function, (3% of 211 samples, ICGC_WXS_ESCA_ESCA_CN_2019)
- CSMD3 (CUB and Sushi multiple domains 3): loss of function, (19% of 31 samples, CBIOP_WXS_ESCA_EGC_TRAP_2020) | activating, (21% of 309 samples, ICGC_WGS_ESCA_ESAD_UK_2019); (19% of 182 samples, TCGA_WXS_ESCA)
- CTNNB1 (catenin beta 1): activating, (5% of 97 samples, PCAWG_WGS_ESO_ADENOCA)
- CTNND2 (catenin delta 2): activating, (9% of 309 samples, ICGC_WGS_ESCA_ESAD_UK_2019)
- DCC (DCC netrin 1 receptor): loss of function, (7% of 146 samples, CBIOP_WXS_ESCA_BROAD)
- EP300 (EP300 lysine acetyltransferase): activating, (3% of 211 samples, ICGC_WXS_ESCA_ESCA_CN_2019) | loss of function, (4% of 182 samples, TCGA_WXS_ESCA)
- EPHA3 (EPH receptor A3): activating, (3% of 182 samples, TCGA_WXS_ESCA)
- ERBB2 (erb-b2 receptor tyrosine kinase 2): activating, (2% of 211 samples, ICGC_WXS_ESCA_ESCA_CN_2019); (6% of 97 samples, PCAWG_WGS_ESO_ADENOCA) | loss of function, (5% of 182 samples, TCGA_WXS_ESCA)
- ERBB4 (erb-b2 receptor tyrosine kinase 4): loss of function, (10% of 146 samples, CBIOP_WXS_ESCA_BROAD)
- FAT1 (FAT atypical cadherin 1): loss of function, (7% of 211 samples, ICGC_WXS_ESCA_ESCA_CN_2019)
- FAT4 (FAT atypical cadherin 4): activating, (16% of 31 samples, CBIOP_WXS_ESCA_EGC_TRAP_2020); (24% of 97 samples, PCAWG_WGS_ESO_ADENOCA)
- FBXW7 (F-box and WD repeat domain containing 7): loss of function, (2% of 309 samples, ICGC_WGS_ESCA_ESAD_UK_2019); (5% of 182 samples, TCGA_WXS_ESCA) | activating, (3% of 211 samples, ICGC_WXS_ESCA_ESCA_CN_2019)
- GNAS (GNAS complex locus): activating, (3% of 182 samples, TCGA_WXS_ESCA)
- GRM3 (glutamate metabotropic receptor 3): loss of function, (4% of 97 samples, PCAWG_WGS_ESO_ADENOCA)
- H3C2 (H3 clustered histone 2): activating, (1% of 211 samples, ICGC_WXS_ESCA_ESCA_CN_2019)
- HLA-A (major histocompatibility complex, class I, A): activating, (1% of 211 samples, ICGC_WXS_ESCA_ESCA_CN_2019)
- HLA-B (major histocompatibility complex, class I, B): loss of function, (2% of 182 samples, TCGA_WXS_ESCA)
- IL7R (interleukin 7 receptor): activating, (3% of 146 samples, CBIOP_WXS_ESCA_BROAD)
- KAT6A (lysine acetyltransferase 6A): loss of function, (5% of 146 samples, CBIOP_WXS_ESCA_BROAD)
- KDM6A (lysine demethylase 6A): loss of function, (3% of 211 samples, ICGC_WXS_ESCA_ESCA_CN_2019); (4% of 182 samples, TCGA_WXS_ESCA)
- KMT2C (lysine methyltransferase 2C): loss of function, (3% of 211 samples, ICGC_WXS_ESCA_ESCA_CN_2019); (6% of 97 samples, PCAWG_WGS_ESO_ADENOCA)
- KMT2D (lysine methyltransferase 2D): loss of function, (8% of 211 samples, ICGC_WXS_ESCA_ESCA_CN_2019); (12% of 182 samples, TCGA_WXS_ESCA)
- KRAS (KRas proto-oncogene, GTPase): activating, (4% of 309 samples, ICGC_WGS_ESCA_ESAD_UK_2019); (4% of 146 samples, CBIOP_WXS_ESCA_BROAD); 1 more
- LRP1B (LDL receptor related protein 1B): activating, (19% of 31 samples, CBIOP_WXS_ESCA_EGC_TRAP_2020) | ambiguous mode, (20% of 309 samples, ICGC_WGS_ESCA_ESAD_UK_2019) | loss of function, (29% of 146 samples, CBIOP_WXS_ESCA_BROAD); (32% of 97 samples, PCAWG_WGS_ESO_ADENOCA)
- MSN (moesin): ambiguous mode, (3% of 211 samples, ICGC_WXS_ESCA_ESCA_CN_2019)
- MYH9 (myosin heavy chain 9): loss of function, (3% of 97 samples, PCAWG_WGS_ESO_ADENOCA)
- NBEA (neurobeachin): activating, (11% of 309 samples, ICGC_WGS_ESCA_ESAD_UK_2019)
- NCOA2 (nuclear receptor coactivator 2): activating, (3% of 211 samples, ICGC_WXS_ESCA_ESCA_CN_2019)
- NCOR2 (nuclear receptor corepressor 2): loss of function, (2% of 211 samples, ICGC_WXS_ESCA_ESCA_CN_2019)
- NFE2L2 (NFE2 like bZIP transcription factor 2): activating, (9% of 182 samples, TCGA_WXS_ESCA)
- NOTCH1 (notch receptor 1): loss of function, (3% of 146 samples, CBIOP_WXS_ESCA_BROAD); (9% of 211 samples, ICGC_WXS_ESCA_ESCA_CN_2019); 1 more
- NOTCH2 (notch receptor 2): activating, (4% of 211 samples, ICGC_WXS_ESCA_ESCA_CN_2019)
- NRG1 (neuregulin 1): activating, (5% of 309 samples, ICGC_WGS_ESCA_ESAD_UK_2019)
- NSD1 (nuclear receptor binding SET domain protein 1): loss of function, (3% of 182 samples, TCGA_WXS_ESCA)
- NUMA1 (nuclear mitotic apparatus protein 1): loss of function, (3% of 309 samples, ICGC_WGS_ESCA_ESAD_UK_2019)
- NUTM1 (NUT midline carcinoma family member 1): loss of function, (1% of 146 samples, CBIOP_WXS_ESCA_BROAD)
- PBRM1 (polybromo 1): loss of function, (1% of 309 samples, ICGC_WGS_ESCA_ESAD_UK_2019); (2% of 146 samples, CBIOP_WXS_ESCA_BROAD); 1 more
- PIK3CA (phosphatidylinositol-4,5-bisphosphate 3-kinase catalytic subunit alpha): activating, (4% of 309 samples, ICGC_WGS_ESCA_ESAD_UK_2019); (5% of 146 samples, CBIOP_WXS_ESCA_BROAD); 3 more
- POLD1 (DNA polymerase delta 1, catalytic subunit): loss of function, (10% of 31 samples, CBIOP_WXS_ESCA_EGC_TRAP_2020)
- PREX2 (phosphatidylinositol-3,4,5-trisphosphate dependent Rac exchange factor 2): activating, (10% of 309 samples, ICGC_WGS_ESCA_ESAD_UK_2019); (9% of 182 samples, TCGA_WXS_ESCA)
- PTCH1 (patched 1): loss of function, (2% of 211 samples, ICGC_WXS_ESCA_ESCA_CN_2019); (2% of 182 samples, TCGA_WXS_ESCA)
- PTEN (phosphatase and tensin homolog): loss of function, (1% of 211 samples, ICGC_WXS_ESCA_ESCA_CN_2019); (4% of 97 samples, PCAWG_WGS_ESO_ADENOCA); 1 more
- PTPRD (protein tyrosine phosphatase receptor type D): activating, (7% of 182 samples, TCGA_WXS_ESCA)
- PTPRT (protein tyrosine phosphatase receptor type T): activating, (19% of 31 samples, CBIOP_WXS_ESCA_EGC_TRAP_2020); (10% of 97 samples, PCAWG_WGS_ESO_ADENOCA)
- RB1 (RB transcriptional corepressor 1): loss of function, (6% of 31 samples, CBIOP_WXS_ESCA_EGC_TRAP_2020); (2% of 211 samples, ICGC_WXS_ESCA_ESCA_CN_2019); 1 more
- RNF213 (ring finger protein 213): activating, (4% of 211 samples, ICGC_WXS_ESCA_ESCA_CN_2019)
- RNF43 (ring finger protein 43): loss of function, (3% of 309 samples, ICGC_WGS_ESCA_ESAD_UK_2019); (4% of 97 samples, PCAWG_WGS_ESO_ADENOCA)
- ROBO2 (roundabout guidance receptor 2): activating, (6% of 182 samples, TCGA_WXS_ESCA)
- SETD1B (SET domain containing 1B, histone lysine methyltransferase): loss of function, (5% of 211 samples, ICGC_WXS_ESCA_ESCA_CN_2019)
- SMAD4 (SMAD family member 4): loss of function, (9% of 309 samples, ICGC_WGS_ESCA_ESAD_UK_2019); (9% of 146 samples, CBIOP_WXS_ESCA_BROAD); 1 more | activating, (11% of 97 samples, PCAWG_WGS_ESO_ADENOCA)
- SMARCA4 (SWI/SNF related BAF chromatin remodeling complex subunit ATPase 4): activating, (10% of 31 samples, CBIOP_WXS_ESCA_EGC_TRAP_2020); (5% of 309 samples, ICGC_WGS_ESCA_ESAD_UK_2019); 2 more | loss of function, (5% of 146 samples, CBIOP_WXS_ESCA_BROAD)
- TGFBR1 (transforming growth factor beta receptor 1): loss of function, (2% of 309 samples, ICGC_WGS_ESCA_ESAD_UK_2019)
- TGFBR2 (transforming growth factor beta receptor 2): loss of function, (5% of 182 samples, TCGA_WXS_ESCA)
- TP53 (tumor protein p53): loss of function, (59% of 17 samples, ICGC_WGS_ESCA_ESCA_CN_2019); (58% of 31 samples, CBIOP_WXS_ESCA_EGC_TRAP_2020); 5 more
- TSC2 (TSC complex subunit 2): activating, (6% of 31 samples, CBIOP_WXS_ESCA_EGC_TRAP_2020)
- ZNF208 (zinc finger protein 208): activating, (16% of 97 samples, PCAWG_WGS_ESO_ADENOCA)
- ZNF521 (zinc finger protein 521): activating, (7% of 182 samples, TCGA_WXS_ESCA)
- ZNF750 (zinc finger protein 750): loss of function, (7% of 211 samples, ICGC_WXS_ESCA_ESCA_CN_2019); (5% of 182 samples, TCGA_WXS_ESCA)

Gene list: Driver genes in ESCA
Parent terms: is a Cancer driver genes, all tumour types
